Structure: medial mammillary nucleus
Species: Mus musculus
Database: Alliance of Genome Resources curated wild-type expression
Identifier: EMAPA:35548
Parent terms: is a brain nucleus; part of mammillary body
Aspect: anatomical structure

Genes expressed here (9):
- Cntn5 (contactin 5): (TS28, immunohistochemistry) PMID:28346043; (TS28, RNA in situ) PMID:28346043
- Cygb (cytoglobin): (TS28, RNA in situ) PMID:16899760
- Efna5 (ephrin A5): (TS27, RNA in situ) PMID:10781950; (TS28, RNA in situ) PMID:10781950
- Epha5 (Eph receptor A5): (TS28, knock-in reporter) PMID:19326470
- Manf (mesencephalic astrocyte-derived neurotrophic factor): (TS28, RNA in situ) PMID:18718866
- Plxna1 (plexin A1): (TS27, RNA in situ) PMID:11241833
- Plxna2 (plexin A2): (TS27, RNA in situ) PMID:11241833
- Plxna3 (plexin A3): (TS27, RNA in situ) PMID:11241833
- Rorb (RAR-related orphan receptor beta): (TS28, RNA in situ) PMID:14966198
